regulation of cell cycle G2/M phase transition
Homo sapiens, Gene Ontology annotations

Any signaling pathway that modulates the activity of a cell cycle cyclin-dependent protein kinase to modulate the switch from G2 phase to M phase of the cell cycle.

Identifier: GO:1902749
Parent terms: is a regulation of cell cycle phase transition
Regulates: regulates cell cycle G2/M phase transition
Child terms with annotated genes: regulation of G2/M transition of mitotic cell cycle (95); regulation of G2/MI transition of meiotic cell cycle (7); negative regulation of cell cycle G2/M phase transition (72); positive regulation of cell cycle G2/M phase transition (26)
Aspect: biological process
Evidence codes: IBA biological aspect of ancestor; IDA direct assay; IEA electronic annotation; IMP mutant phenotype

Genes annotated directly (7):
- CCNQ (cyclin Q): involved in, IDA PMID:7664269
- CDK10 (cyclin dependent kinase 10): involved in, IDA PMID:7664269; IBA
- ING4 (inhibitor of growth family member 4): acts upstream of negative effect, IDA PMID:15251430
- NEK10 (NIMA related kinase 10): involved in, IMP (part of cellular response to UV-C) PMID:20956560; IBA
- PAXIP1 (PAX interacting protein 1): involved in, IEA
- TP53 (tumor protein p53): acts upstream of negative effect, IMP PMID:10962037
- USP50 (ubiquitin specific peptidase 50): involved in, IMP PMID:20930503

Complexes and other annotated entities (1):
- Cyclin M-CDK10 complex: involved in, IDA PMID:7664269

Further genes annotated to more specific terms (101):
- RAD17 (RAD17 checkpoint clamp loader component)
- PIM1 (Pim-1 proto-oncogene, serine/threonine kinase)
- TRIM39 (tripartite motif containing 39)
- HEXIM2 (HEXIM P-TEFb complex subunit 2)
- RRM1 (ribonucleotide reductase catalytic subunit M1)
- BARD1 (BRCA1 associated RING domain 1)
- ZFYVE19 (zinc finger FYVE-type containing 19)
- MIR19B1 (microRNA 19b-1)
- CHEK1 (checkpoint kinase 1)
- PKMYT1 (protein kinase, membrane associated tyrosine/threonine 1)
- DBF4B (DBF4B-CDC7 kinase regulatory subunit)
- RBBP8 (RB binding protein 8, endonuclease)
- USP17L2 (ubiquitin specific peptidase 17 like family member 2)
- INIP (INTS3 and NABP interacting protein)
- INTS3 (integrator complex subunit 3)
- NPM1 (nucleophosmin 1)
- CHMP4C (charged multivesicular body protein 4C)
- RAD50 (RAD50 double strand break repair protein)
- DBF4 (DBF4-CDC7 kinase regulatory subunit)
- ABRAXAS1 (abraxas 1, BRCA1 A complex subunit)
- STK35 (serine/threonine kinase 35)
- WEE1 (WEE1 G2 checkpoint kinase)
- KCNH5 (potassium voltage-gated channel subfamily H member 5)
- ATR (ATR checkpoint kinase)
- NOP53 (NOP53 ribosome biogenesis factor)
- MIIP (migration and invasion inhibitory protein)
- MRE11 (MRE11 double strand break repair nuclease)
- GTPBP4 (GTP binding protein 4)
- RAD51C (RAD51 paralog C)
- STOX1 (storkhead box 1)
- BRCA1 (BRCA1 DNA repair associated)
- RAD21 (RAD21 cohesin complex component)
- CDK4 (cyclin dependent kinase 4)
- BABAM1 (BRISC and BRCA1 A complex member 1)
- PDIK1L (PDLIM1 interacting kinase 1 like)
- BRCC3 (BRCA1/BRCA2-containing complex subunit 3)
- AVEN (apoptosis and caspase activation inhibitor)
- BABAM2 (BRISC and BRCA1 A complex member 2)
- BRD4 (bromodomain containing 4)
- BRSK1 (BR serine/threonine kinase 1)
- MBTPS1 (membrane bound transcription factor peptidase, site 1)
- TOPBP1 (DNA topoisomerase II binding protein 1)
- CCND1 (cyclin D1)
- RCC2 (regulator of chromosome condensation 2)
- RAB11A (RAB11A, member RAS oncogene family)
- MIR195 (microRNA 195)
- SMARCD3 (SWI/SNF related BAF chromatin remodeling complex subunit D3)
- NAE1 (NEDD8 activating enzyme E1 subunit 1)
- CENPF (centromere protein F)
- CDC25A (cell division cycle 25A)
- PLK1 (polo like kinase 1)
- BLM (BLM RecQ like helicase)
- CDC25B (cell division cycle 25B)
- ETAA1 (ETAA1 activator of ATR kinase)
- MACROH2A1 (macroH2A.1 histone)
- CCNB1 (cyclin B1)
- ATM (ATM serine/threonine kinase)
- ZNF830 (zinc finger protein 830)
- CDKN1A (cyclin dependent kinase inhibitor 1A)
- ATF5 (activating transcription factor 5)
- MRNIP (MRN complex interacting protein)
- TAOK3 (TAO kinase 3)
- FZR1 (fizzy and cell division cycle 20 related 1)
- FBXO5 (F-box protein 5)
- HUS1 (HUS1 checkpoint clamp component)
- ATAD5 (ATPase family AAA domain containing 5)
- UIMC1 (ubiquitin interaction motif containing 1)
- AURKB (aurora kinase B)
- RAD51B (RAD51 paralog B)
- AURKA (aurora kinase A)
- CDC14B (cell division cycle 14B)
- HUS1B (HUS1 checkpoint clamp component B)
- IER3 (immediate early response 3)
- DTL (denticleless E3 ubiquitin protein ligase adapter)
- CDC25C (cell division cycle 25C)
- CLSPN (claspin)
- CHFR (checkpoint with forkhead and ring finger domains)
- NBN (nibrin)
- RFPL1 (ret finger protein like 1)
- RINT1 (RAD50 interactor 1)
- NABP2 (nucleic acid binding protein 2)
- CDK5RAP3 (CDK5 regulatory subunit associated protein 3)
- NABP1 (nucleic acid binding protein 1)
- VPS4B (vacuolar protein sorting 4 homolog B)
- RRM2B (ribonucleotide reductase regulatory TP53 inducible subunit M2B)
- PHOX2B (paired like homeobox 2B)
- FHL1 (four and a half LIM domains 1)
- TAOK2 (TAO kinase 2)
- CDC7 (cell division cycle 7)
- KIF14 (kinesin family member 14)
- PABIR1 (PP2A Aalpha (PPP2R1A) and B55A (PPP2R2A) interacting phosphatase regulator 1)
- PINX1 (PIN2 (TERF1) interacting telomerase inhibitor 1)
- FOXN3 (forkhead box N3)
- TICRR (TOPBP1 interacting checkpoint and replication regulator)
- DONSON (DNA replication fork stabilization factor DONSON)
- GPR132 (G protein-coupled receptor 132)
- MARK3 (microtubule affinity regulating kinase 3)
- DYRK3 (dual specificity tyrosine phosphorylation regulated kinase 3)
- TAOK1 (TAO kinase 1)
- VPS4A (vacuolar protein sorting 4 homolog A)
- CDK1 (cyclin dependent kinase 1)
